Transcription factor: TBX3 (T-box transcription factor 3)
Species: Homo sapiens
Database: ChEA3 tissue library, ovary
Content: genes co-expressed with the factor in samples of this tissue

Co-expressed genes (300):
MFSD12, MAPK4, SLC16A3, BX842568.1, OR52I1, BASP1, EVI5L, SSTR1, C11orf91, CDYL2, CTB-88F18.2, SMOC1, TRABD2A, CRACR2A, PC, TEKTIP1, WDR4, P2RX6, LRFN4, IKBKG, ITGA5, BICD2, CSNK1G2, RAB37, ROBO4,
CA9, ALPI, KYAT1, RP11-411G2.1, PIEZO1, CALR4P, DNHD1, RCCD1, HR, DGKD, ATRIP, OSBPL5, FOXF1, SYDE1, GALNT2, ITPRIP, TMEM259, PEAR1, WDR81, ELL2, LCAT, CPLANE2, STAT5B, HTR3E, OAF,
HPCAL1, CNTROB, DPP7, MAGEA13P, OR8H1, RBM19, DOT1L, ABL2, NHERF2, METTL27, MOB2, CPS1, SPHK1, MARK2P6, WASH7P, RP11-196G11.1, COLGALT1, IFRD2, PMPCA, MLLT1, HYI, AC083862.6, FYCO1, REXO1, KRT79,
NDOR1, P2RX5, SLC1A7, AC092570.4, ANXA6, SFXN3, CRYAA, SRCIN1, SLC7A5P2, CACTIN, MINK1, BRWD1P3, SLC49A3, LAMC3, ZNF775, GNB5, AMDHD2, C1QTNF6, IL11, KRT78, STRN4, RFPL3S, TBC1D2, LGALS7, TIE1,
TSPAN4, ATG2A, RIMKLBP1, PRMT7, CCDC154, WFIKKN1, TPPP, TMCO6, ADAMTSL4, CHIC2, IFNL4, MYL10, KCNE5, FOXC2, ACP4, STEAP3, ABHD17A, AOX1, RASD2, RP4-583P15.15, HMG20B, SELENOO, AC006509.4, SH3GL1, PHYHIP,
CFAP410, GALNTL6, CICP11, IL17RC, HARS1, MTND1P11, FSTL3, ABHD14B, OSBP2, LIME1, GPR17, PLIN3, CDH4, BCAR3, DGAT2L7P, TIMP4, CICP20, SOX10, RP11-397E7.4, ZFYVE28, SUMO2P17, PIDD1, MYDGF, ASS1P1, AC008592.3,
RP11-1109M24.15, AC018442.1, FOXL1, ACADS, GLP2R, VWA5B2, RP11-97N10.1, RAET1E, CHCHD2P4, KRTAP10-13P, RP11-296P7.4, CYP4A22, LONP1, RP5-964H19.2, AMELX, ST6GALNAC4, RP11-747H12.1, ATP5F1D, RP6-218J18.2, SEMA7A, BTN1A1, CLRN2, DAPK3, RP5-901A4.5, MED25,
OR51F5P, GRAMD1B, REEP6, MED28P8, MTND4LP10, RP11-419M24.5, AFG2B, OSCAR, OR51H2P, ABCA17P, PCOLCE2, RP11-153F5.3, PCSK9, BMP2, AVPI1, NANOGP6, GAMT, MAMDC4, KRT8P23, GSG1L2, RP11-510M2.4, BEND3P2, NCR1, CH507-254M2.4, L3HYPDH,
TNS2, PID1, SLC25A5P5, RP11-355I22.8, ST3GAL4, G0S2, THBD, SIK1, ARL2BPP1, USP16, CHST11, LTB4R2, KIF26A, IRGC, XYLB, SCARF1, GARIN5B, ASB1, PTGES2, AEN, PKN3, OR51I1, RP11-565H13.3, ECSCR, PTCRA,
THOP1, OR2A12, SNX21, DUS1L, PSEN2, C14orf180, RP11-549A6.1, YBX1P7, EXOGP1, RP11-211G3.2, NCLN, YRDC, MTCO1P51, SH2D7, CD320, HRAS, PPDPFL, SEPTIN4, ABCA2, FAM90A10, PTGES, POMC, MYPN, CPN2, KCNG2,
CT83, CTB-60B18.10, DIS3L2, LDHD, GLYCTK, SLC5A5, GPC1, KSR2, ZNF653, TSNARE1, RP11-560A7.1, MDC1, GNA15, RP11-977G19.10, RP11-690I21.1, UBXN11, SEMA3B, QRFP, RP11-140K17.2, ZP1, TNK2, AC090505.5, FXYD1, MACROD1, DOHH,
ZNF697, TOP3BP1, CTD-2200P10.1, CTD-2258A20.3, RANGAP1, CTU1, RP11-807H22.5, DDX54, EEF1DP5, ARFGAP1, CCDC124, UBALD1, AC005077.14, RP4-583P15.14, ULK1, KRTAP5-8, NDUFAB1P1, PRR7, PEMT, ADAMTSL5, FBXW5, DAZAP1, RP1-128M12.3, PITX1, MTARC2
